Cell type: Post-synaptic, Brain
Species: Homo sapiens
Database: singleCellBase
Papers: Electrophysiological Maturation of Cerebral Organoids Correlates with Dynamic Morphological and Cellular Development
Tissue: Brain

Markers, PMID 32976764 (6):
NLGN1, DLG4, DLG3, GPHN, HOMER1, NLGN2
